Organism: Homo sapiens
Source: ChEA3 tissue library, retina
Content: genes co-expressed with the factor in samples of this tissue

Co-expressed genes (300):
DUSP19, ABHD18, PLG, FER1L5, ABCB4, IRGM, THAP6, RHD, KLRG1, ZNF273, LAX1, GPR83, LHCGR, CC2D2B, TBCK, ZNF620, ZBTB8B, C2orf92, AC027612.3, CEP164P1, CCDC38, ENPP7P8, ACSBG1, STK31, CTD-2206N4.4,
TEDDM1, SLC25A34, TEX35, CCDC81, PLA2G4F, ADH6, GPALPP1, AC007040.11, AL365202.1, RP11-820K3.3, MTCYBP14, PCDHGA8, NEK5, POU5F2, FER, KIN, RP11-484L7.1, LRRD1, RP11-124D2.7, PRDM14, ZBTB8A, CATIP, RP11-617J18.1, ZC3H8, AC010980.2,
VWA5B1, GLP1R, RP11-444E17.6, UBE3D, SFXN2, RP11-483G21.3, TCEANC2, TAMM41, FLG2, AFG1L, CATSPERB, GTF2IRD2, LRP2BP, ANKUB1, RPP14, MCM9, ZNF891, TMEM116, IBA57, OAZ3, RP11-44D5.1, KHDC1, MTERF1, RP11-453N18.1, ARHGEF38,
CFL1P1, R3HDM2P1, SLC35A3, DFFB, RP11-15J10.8, POLR2J2, OTOA, CIMIP5, ZNF37BP, RP11-568K15.1, RP5-1198O20.5, ZNF595, NUDT16L2P, ZNF268, C9orf85, C12orf56, CCDC90B, ZNF169, BCL2L15, LCN15, TSEN2, RP11-111M22.2, AP000641.1, AC010886.2, ZC3H12D,
AC008914.1, RP11-646I6.3, CLEC2D, AC136289.1, PINLYP, TRNT1, ALG9, NBEAP1, MTND1P10, ALG14, RP11-678L1.1, SPP2, CYP20A1, NANOG, CTD-3006G17.2, SLC60A2, VENTX, ACADL, KIAA2012, C4orf17, SEPTIN14, AC156455.2, FLJ42102, MARVELD3, EFCAB3,
POLR1HASP, P2RX7, BNIP3P28, MTHFD2L, PTGIR, FAM180B, KLLN, OR2L5, AP002962.1, CEP162, LIN28A, AC024560.3, ZNF969P, ATP6AP1L, SPINK9, HACD4, RP11-705C15.2, AVIL, DLEU1, TSPAN19, RHBG, LHFPL5, CYP4F3, SULT1C5P, KANSL1L,
PGBD2, DELEC1, AC004076.7, ACBD7, RP11-15G8.1, MORN3, DRC8, INIP, ZDHHC15, FAM151B, HDAC1P2, COX18, TMPRSS12, SUCLG2P4, PRAM1, GTF2IP11, TMEM213, CTD-2651B20.5, C12orf60, ADAT2, GABPB2, FHAD1, MTND2P5, TECRL, HMGN1P10,
RP11-484L7.2, GBP5, FCRL3, RP11-497H16.7, TTC6, NOPCHAP1, RP11-795J1.2, RP11-386I23.1, C2orf81, XRCC2, NCMAP, HEMK1, RP11-680E19.1, AGBL3, OPRM1, PGBD4, CAPS, ARL11, NUBPL, LDHC, ACOXL, CCDC158, BIN2P1, RFTN2, LRRC74B,
MARCKSL1P2, BET1, CDKL1, PCDHB1, LETM2, ADRB3, CHRM5, F2RL3, AMD1P4, DNAJB13, ZNF80, C1QTNF9, ZNF19, LPAR6, HEPHL1, LRRTM1, FAM153CP, RP11-229P13.2, HTR3B, MEIG1, FCRLA, NUDT6, PDE3B, MSS51, RPL7L1P10,
ZBTB25, USHBP1, AKAP19, CHST5, CASP16P, GVQW1, RP11-9J18.1, ASPA, TTC34, CTD-2521M24.4, HINFP, NME9, SYCP1, NOX5, CCN6, CLEC1A, FAM181B, SLC22A25, CTD-2369P2.10, SNTN, KCTD19, TBC1D7, METTL6, SERTAD4BP, TMEM78,
WDR5B, ZPBP2, SHPRH, AGGF1P8, ADGRF5P1, CTC-539A10.7, DBT, CD3G, MGAT4EP, SPRYD4, CFAP251, PACRGL, FBXW12, SAYSD1, EFCAB11, SCRG1, TTC16, MALRD1, CYP1A2, GK5, GTSF1, OR10V3P, IZUMO1, CTB-179I1.3, RPAP2,
CTC-250P20.1, PUS7L, RP11-333E13.4, GLB1L3, DNAH6, RP11-402K9.1, ADGRD1, RP11-44F14.1, FCRL1, CARINH, GPR132, CFAP299, GUSBP5, ABHD1, USP33, RP11-551L14.4, RP11-762H8.2, ESYT3, IDO2, DISP1, PTPN20, PTPRVP, ZFP42, CEP43, AC138517.6

Transcription factor: ZNF619 (zinc finger protein 619)
